# p29

Organism: Homo sapiens
Source: Harmonizome dataset GeneRIF Biological Term Annotations
Set type: biological term
Association: gene-biological term associations from literature-supported statements describing functions of genes
Measurement: association by literature curation

Genes (7):
- CDK5R1 (cyclin dependent kinase 5 regulatory subunit 1)
- SYF2 (SYF2 pre-mRNA splicing factor)
- EMD (emerin)
- CDK5 (cyclin dependent kinase 5)
- BAG1 (BAG cochaperone 1)
- PRDX6 (peroxiredoxin 6)
- CDK5R2 (cyclin dependent kinase 5 regulatory subunit 2)
